# GO0010595 positive regulation of endothelial cell migration

Organism: Rattus norvegicus
Source: miEAA, miRWalk GO mature

microRNAs (1):
rno-miR-494-3p
